ZNF583 (zinc finger protein 583)
Homo sapiens, ChEA3 tissue library, upper GI

Content: genes co-expressed with the factor in samples of this tissue

Co-expressed genes (300):
OPRD1 CYB5R5 CH17-472G23.2 RASGRP3 GNB5 NKX2-1 DNAL1 AAMDC A1BG AC009060.1 COX20 ZNF891 YWHAQP5 ZCCHC7 DAPK2 CSPG4P12 SLC27A1 ORC4 TMEM116 TMEM258 RO60 ZNF677 CTA-85E5.6 RP11-494K3.2 ZBP1
CFAP69 ZNF714 CTNNA2 RPL28 MRPL48 AL353662.1 ACTN3 RPS3AP49 ZNF286A RPL23AP18 ZNF765 ZBED3 MGAT4EP PRKX DGLUCY RP11-574E24.3 TRIM72 SLIRP PKNOX1 BAMBI ANKRD20A3P SUZ12P1 IDO2 HMGB3P20 C2orf92
MDC1 RASL10B POLR1H SGK3 CCDC144NL ZFP82 ACSM2A LINC01347 GRIA4 RBM46 GLIPR1L2 MYOM3 ZNF536 P2RX7 RPL21P75 ACSL6 CA5A RP1-181J22.1 ITK ZNF850 GPX7 EYS SLC25A16 ZNHIT3 ST8SIA4
RPS29 MGAT4C MSTN SMIM26 RP11-342A23.1 RNFT2 CAPN12 ADAM18 OR2A9P MCF2L2 SLC35A3 CACNB4 CACNG2 SRGAP3 CATIP ZNF519 RP5-837I24.5 PARP15 SHISAL2A RPL5P9 RP5-1000K24.2 FAM221A UBAP1L PZP2P CHST6
ZNF785 HMGB3P22 ANKRD7 ADH4 FYB2 KCNV1 ERICH2 PUS7L ZNF969P CTD-2649C14.1 INTU PGPEP1 SNRPF APOBEC3G CSMD3 RP11-416H1.1 SLC35E3 ACYP2 AC016582.2 RP11-543E8.2 ZNF791 TEX26 MROH7 ZC3H11D ZNF154
UBE2Q2P1 HMGB1P17 ZKSCAN5 RP11-124L9.2 ZNF813 RP11-33B1.1 MEIOC LILRA2 RPL27A BPI XRCC2 RP11-114H23.3 FAAP24 TRIM73 MCRIP1 KPNA5 HLA-DQA1 RAC1P1 ATP5ME RPLP2 RP11-382D8.5 ROCK1P1 ZNF28 ABRAXAS1 SPINK9
GOLGA8VP KCNA7 ZIC1 SOBP WNT2B PLA2G5 TMEM192 RP11-124D2.1 ZNF701 SCAI LSAMP TBC1D32 RPL7AP14 PRMT8 ACSM6 PAIP2 LOXHD1 CFAP54 TK2 SNRPB2 MRPS31 ZCCHC18 TNR CATSPERG EFR3B
CADM1 TPTEP1 TMEM212 SYF2 RPL13AP25 LRRC74BNL WFDC1 RP5-1107A17.2 HTN1 ORAI3 FAM120C HPR CORIN DENND5B NKAP RNF181 TNFRSF13C FBXO48 USP49 RP11-79P5.10 ZNF490 ZNF283 CYP46A1 FAR2P1 TIRAP
CTD-2184D3.1 MAEL TAC4 MRPS24 DMAC2L ZNF843 PDE6B CDKL1 CHFR SEPTIN14P19 LIN28A RP1-292B18.1 SLC16A4 ZNF91 ZNF470 RSBN1 CFAP99 TAFA2 AC073333.1 NIBAN3 LIPC MORN4 C15orf40 CLYBL LRP2BP
G0S2 CTD-2192J16.22 HINFP SCN1A CTD-2206N4.4 C5AR2 FTCD B3GALT1 NACAP8 TMEM213 ZNF774 GABARAP PRDM5 CYSLTR1 TPT1P1 SLC24A4 MFAP2 ACBD7 FAM153B RP11-2I17.1 CNKSR3 SRGAP2C FAM227A PCDHGA6 SCLY
TCF25 ZNF445 MPHOSPH8 FOXL2NB FTO POLD4 ZNF571 NAV3 BAZ2B KCNE5 DOCK8-AS1 CCL5 ANKEF1 KYNU GTF2IP7 ZNF557 PTMA ARMCX4 MAB21L3 WDPCP PPIAL4G RPL23AP87 FIG4 FGF13 DET1
ZNF432 SNAPC5 SRP19 MYCBPAP RPP30 SLFN12L SLC5A10 ZNF184 RP11-366M4.11 RPL18AP8 TMEM45A IL12RB1 TRAPPC6A ADAMTS4 RP11-349N19.2 FTLP3 MRI1 STAC3 KRT10 PCNP TBX2 RPL41P2 DNAJB13 RP1-283E3.4 CCDC163
